Organism: Candida albicans SC5314
Source: Candida Genome Database phenotype annotations

Genes whose perturbation gives this phenotype (4):
- GPA2 (guanine nucleotide-binding protein subunit alpha): null, homozygous diploid, classical genetics, alpha factor PMID:16987174
- SAP30 (aspartyl protease SAP30): null, homozygous diploid, classical genetics, alpha factor PMID:17416895
- SST2 (GTPase-activating protein): null, homozygous diploid, classical genetics, alpha factor PMID:16400182
- YPS7 (putative aspartic endopeptidase): null, homozygous diploid, classical genetics, alpha factor PMID:17416895

Phenotype: pheromone sensitivity: increased
Sensitivity to mating pheromones produced by cells of the opposite mating type.
